Organism: Drosophila melanogaster
Source: FlyEnrichr library GO Biological Process GeneRIF Predicted zscore
Set type: genes predicted for the term from their co-expression with genes already linked to it

Genes (134):
- 2mit (2mit)
- 5-HT1A (5-hydroxytryptamine (serotonin) receptor 1A)
- 5-HT2B (5-hydroxytryptamine (serotonin) receptor 2B)
- Ace (Acetylcholine esterase)
- Actbeta (Activin-beta)
- AGO1 (Argonaute-1)
- Alk (Anaplastic lymphoma kinase)
- alphaSnap (alpha Soluble NSF attachment protein)
- aPKC (atypical protein kinase C)
- Aplip1 (APPL-interacting protein 1)
- Appl (beta amyloid protein precursor-like)
- Atg1 (Autophagy-related 1)
- Atpalpha (Na pump alpha subunit)
- bchs (blue cheese)
- beat-Ia (beaten path Ia)
- brp (bruchpilot)
- bun (bunched)
- CadN (Cadherin-N)
- Cadps (Calcium-dependent secretion activator)
- CaMKII (Calcium/calmodulin-dependent protein kinase II)
- CASK (CASK)
- Cds (CDP-diacylglycerol synthase)
- chn (charlatan)
- cmpy (crimpy)
- comt (comatose)
- Cow (Carrier of Wingless)
- cpo (couch potato)
- cpx (complexin)
- CRMP (Collapsin Response Mediator Protein)
- csw (corkscrew)
- ctp (cut up)
- Dap160 (Dynamin associated protein 160)
- Ddc (Dopa decarboxylase)
- dlg1 (discs large 1)
- dnc (dunce)
- Dop1R1 (Dopamine 1-like receptor 1)
- Dop1R2 (Dopamine 1-like receptor 2)
- DopEcR (Dopamine/Ecdysteroid receptor)
- Dscam2 (Down syndrome cell adhesion molecule 2)
- eIF4EHP (eukaryotic translation initiation factor 4E homologous protein)
- Eip75B (Ecdysone-induced protein 75B)
- elav (embryonic lethal abnormal vision)
- Eph (Eph receptor tyrosine kinase)
- ewg (erect wing)
- ey (eyeless)
- FMRFaR (FMRFamide Receptor)
- fred (friend of echinoid)
- futsch (futsch)
- fwe (flower)
- Galphao (G protein alpha subunit o)
- Gfrl (Glial cell line-derived neurotrophic family receptor-like)
- Ggamma1 (G protein gamma subunit 1)
- Hr3 (Hormone receptor 3)
- Hs3st-A (Heparan sulfate 3-O sulfotransferase-A)
- Hs3st-B (Heparan sulfate 3-O sulfotransferase-B)
- inaE (inactivation no afterpotential E)
- jeb (jelly belly)
- Khc-73 (Kinesin heavy chain 73)
- lap (like-AP180)
- Lar (Leukocyte-antigen-related-like)
- Lis-1 (Lissencephaly-1)
- Lrp4 (LDL receptor related protein 4)
- Lrrk (Leucine-rich repeat kinase)
- mbl (muscleblind)
- mei-P26 (meiotic P26)
- mGluR (metabotropic Glutamate Receptor)
- miple1 (midkine and pleiotrophin 1)
- Nep3 (Neprilysin 3)
- Nf1 (Neurofibromin 1)
- Nlg2 (Neuroligin 2)
- Nlg3 (Neuroligin 3)
- Nrx-1 (Neurexin 1)
- nSyb (neuronal Synaptobrevin)
- nwk (nervous wreck)
- Oamb (Octopamine receptor in mushroom bodies)
- Octalpha2R (alpha2-adrenergic-like octopamine receptor)
- pan (pangolin)
- Pde6 (Phosphodiesterase 6)
- pHCl-1 (pH-sensitive chloride channel 1)
- Pka-C1 (Protein kinase, cAMP-dependent, catalytic subunit 1)
- Plc21C (Phospholipase C at 21C)
- pre-mod(mdg4)-AD (pre-mod(mdg4)-AD)
- ps (pasilla)
- pum (pumilio)
- Pur-alpha (Purine-rich binding protein-alpha)
- Pvf3 (PDGF- and VEGF-related factor 3)
- qvr (quiver)
- Rab3 (Rab3)
- RabX4 (RabX4)
- Rbfox1 (RNA-binding Fox protein 1)
- Rbp (RIM-binding protein)
- rdgB (retinal degeneration B)
- rg (rugose)
- Rh7 (Rhodopsin 7)
- RhoGAPp190 (Rho GTPase activating protein p190)
- robo3 (roundabout 3)
- rut (rutabaga)
- Scgbeta (Sarcoglycan beta)
- Schip1 (Schwannomin interacting protein 1)
- Sdc (Syndecan)
- Sema1a (Semaphorin 1a)
- sgg (shaggy)
- Sh (Shaker)
- shakB (shaking B)
- Shal (Shaker cognate l)
- shep (alan shepard)
- shi (shibire)
- side (sidestep)
- Sik2 (Salt-inducible kinase 2)
- slgA (sluggish A)
- Snap25 (Synaptosomal-associated protein 25kDa)
- sNPF (short neuropeptide F precursor)
- sns (sticks and stones)
- sr (stripe)
- stmA (stambha A)
- Sxl (Sex lethal)
- Syn (Synapsin)
- Syt1 (Synaptotagmin 1)
- Syt4 (Synaptotagmin 4)
- Tace (tace)
- tau (tau)
- Ten-a (Tenascin accessory)
- ths (thisbe)
- TkR86C (Tachykinin-like receptor at 86C)
- Tob (Transducer of ERBB2)
- tow (target of wingless)
- toy (twin of eyeless)
- Tusp (tusp)
- tutl (turtle)
- unc-104 (uncoordinated-104)
- unc-13 (unc-13)
- unc79 (uncoordinated 79)
- wit (wishful thinking)
- Zyx (Zyxin)

Gene set: presynaptic active zone assembly (GO:1904071)
